Organism: Xenopus laevis
Source: Alliance of Genome Resources disease annotations
Evidence codes: IEA electronic annotation

Associated genes (1):
- pigl.L (phosphatidylinositol glycan anchor biosynthesis class L L homeolog): implicated via orthology, IEA based on PIGL (Hsa)

Disease: CHIME syndrome
A syndrome characterized by colobomas, congenital heart defects, migratory ichthyosiform dermatosis, intellectual disability, and ear anomalies that has material basis in homozygous or compound heterozygous mutation in the PIGL gene on chromosome 17p11.2.
Identifier: DOID:0112152
Synonyms: CHIME; coloboma, congenital heart disease, ichthyosiform dermatosis, impaired intellectual development, and ear anomalies syndrome; coloboma, congenital heart disease, ichthyosiform dermatosis, intellectual disability, and ear anomalies (CHIME) syndrome; coloboma-congenital heart disease-ichthyosiform dermatosis-intellectual disability-ear anomalies syndrome; coloboma, congenital heart disease, ichthyosiform dermatosis, mental retardation, and ear anomalies syndrome; congenital disorder of glycosylation due to PIGL deficiency
Parent terms: is a autosomal recessive disease; is a intellectual disability; is a coloboma; is a congenital heart disease; is a ichthyosis; is a Neurocutaneous Syndromes; is a Conductive Hearing Loss
